Organism: Mus musculus
Source: miEAA, GO Annotations indirect mature

microRNAs (5):
mmu-miR-129-5p, mmu-miR-3076-5p, mmu-miR-3109-3p, mmu-miR-694, mmu-miR-705

microRNA set: spermidine transport (GO:0015848)
